Organism: Mus musculus
Source: miEAA, miRPathDB GO Biological process mature

microRNAs (5):
mmu-miR-3073a-3p mmu-miR-3074-1-3p mmu-miR-466b-5p mmu-miR-466c-5p mmu-miR-466o-5p

microRNA set: cellular cation homeostasis
